microtubule lateral binding
Nakaseomyces glabratus CBS 138, Gene Ontology annotations

Binding to the side of a microtubule.

Identifier: GO:0099609
Parent terms: is a microtubule binding
Aspect: molecular function
Evidence codes: IEA electronic annotation

Genes annotated directly (1):
- CAGL0H09438g: enables, IEA
